Transcription factor: ERF11 (AT1G28370) (part 1 of 2)
Species: Arabidopsis thaliana
Database: AGRIS AtRegNet

DAP-seq targets, PMID 27203113 (5647):
AT3G06200, FIP1, AT4G04972, AT5G67020, AT5G02480, SMT2, PMSR1, ANT, AT5G41380, AT3G28840, OFP16, AT4G09170, B ALPHA, AT2G42650, MAP65-8, AT5G30060, AT3G19030, EDS16, PRF1, AT5G27690, RAV1, COW1, AT5G26010, OFP11, STP12,
AT1G74730, NAT7, AT1G63420, AT3G49668, MOT2, AT4G17975, AT1G12030, AT1G44890, AT1G64107, AT2G46915, AT1G17744, HPL1, AT3G21710, AT1G14450, AT3G51870, AT4G21437, AT3G44160, AT5G06210, AT5G19300, GLIP5, AP2, SYNC1, AT5G40310, BCA4, AT5G10780,
HAT22, BPC5, AT4G38552, EBS5, AT4G11040, MTO1, AT4G36520, HXK2, AT1G79245, AT5G22140, NAGS2, AT1G75590, AT1G52510, GT2, CKX4, AT4G29560, ENODL16, TBL11, AT2G02061, AT3G08680, AT4G26170, UBP17, AT2G32350, AT4G29440, AT5G65100,
RIC7, NUDX25, NF-YC7, AT5G47050, AT2G44850, TPLATE, GLT1, AT3G61950, AT5G13340, PMD1, HMGB5, AT4G23930, AT4G10950, UDG4, AT4G38150, AGL39, MYB102, ALPHA-VPE, AT1G59880, AT1G02360, CYP76G1, EXL4, AT4G08035, AT3G21010, AT4G01575,
AT2G15300, COPT2, GLX1, GLCAK, MIF3, OVA6, COG0212, AT4G28420, SIR, BGAL14, WOX1, AT1G35840, WRKY35, AT3G53890, AT1G22230, AT5G40490, AT1G33110, AGL80, AT3G05990, IMS1, AT5G16090, AT1G03440, AT5G17040, DRT100, EMB3143,
AT5G02050, AT3G02420, AT2G42760, AT3G24480, AK-LYS1, AT5G59210, AT5G63130, AT3G25950, AT4G37022, SDP1-LIKE, ADK, AT3G28500, MYC3, AT5G14370, AT5G06280, AT1G33475, SCO1, AT3G19895, AT4G39570, HAM1, SK20, AT1G80470, AT5G09620, AT1G49000, NDP1,
AT1G52200, AT3G03140, AT1G69485, AT3G28270, AT4G08867, AT5G10800, AT3G60440, PCK2, AT5G22870, AT3G01961, AT3G25280, RHA3A, AT4G20290, AT1G62500, AT1G27670, AT4G28430, AT5G24000, AT1G42480, PAB5, AT4G31360, GLK2, AT3G24070, WRKY65, MAPKKK17, AT1G13820,
AT1G61770, AT3G02640, SR1, AT5G03390, AT2G48160, ELO3, AT3G58470, AT1G27040, AT4G22020, AT1G30921, AT5G25490, AT2G20050, AT1G76580, AT1G25570, AT5G60700, MIR447a, ERL2, UCNL, AT1G53330, AT1G69950, AT1G08180, AT4G15240, AT3G02430, ATL43, OPT1,
AT3G61550, VPS35C, AT1G35420, AT5G19025, PYL12, AT5G10980, MYB119, AT3G44150, AT3G63020, SULTR1;3, CRF9, AT5G10130, AT3G44220, AT2G38520, NAC073, WRKY27, AT4G36808, GRF9, ATH9, PS1, MIR156f, AT3G25495, AT2G17020, AT4G27640, REF6,
LUP5, GAPCP-2, AT4G25030, ERF12, FBH4, TPPG, PHT4;2, AT1G65385, LOX4, AT4G12950, AT2G44925, AT5G58480, NPH3, AT3G46080, AT4G17950, MEE12, AT3G24040, AT1G74790, AT2G42040, ACA11, HBP1, GRP23, WRKY26, PMI1, AT2G36030,
AT1G54217, TCP2, NAC2, AHG2, AT1G21520, HRD, FLA10, AT1G04360, IBR10, AT4G01210, AT5G21105, AT2G33793, MTM1, DOF2.4, AT5G09800, AT1G11540, AT1G09320, AN, AT1G47380, AT4G38340, AT3G01920, NDT1, AT3G58450, AT1G52750, AT3G09430,
BBX18, AT5G44680, AT3G52480, AT2G01410, AT3G57500, FIP1[V], AT5G38720, SK18, RPS2, AT1G48960, PERK3, NHX5, AT4G19390, AT3G48600, SGR9, EXPB1, EGL3, SCA3, AT1G01990, LOL2, SGT1B, AT1G08340, AT4G17440, AT2G25790, AT3G03270,
HB-7, MTP11, AT1G78400, PCL1, LSU3, AT2G38640, AT5G02220, AT5G38220, AT2G22590, UBC19, ABR1, AT2G30320, AT5G14011, AT1G77122, RABE1e, BBX32, AT3G46990, AT3G21300, AT3G15530, AT1G22600, MYB34, AT4G18900, CYP81F3, ERF11, AT1G09750,
RPT6A, GR-RBP3, AT2G44870, AT1G59725, CRK27, AT3G60270, AT2G37370, FKBP15-2, AT5G04050, DDF1, APY1, AT4G05160, AT3G24750, AT1G22190, RDUF2, AT3G47540, GulLO6, RAD52-2, TMN1, PERK8, CYP78A9, AT5G66090, TAS1C, AT3G13070, AT5G43670,
AT2G04235, PYD4, AT5G41170, AT2G24550, AT2G22900, AT3G60780, AT4G24977, AT5G01200, AT5G62580, AT5G66770, RTL3, AT1G03260, LINC2, AT5G60750, PyrD, HAP2, NAC004, TAPX, RAB18, CYP81D1, FLN1, AT2G44798, NQR, AT3G07310, ICK3,
DPA4, CIP8, AT4G18670, AGP25, AT2G45135, AT1G76070, AT5G18590, AT4G21140, IAMT1, AT4G38200, AT3G61790, AT5G42092, AT2G40820, AT3G49640, MYB4, ERF2, AT3G13030, AT5G42720, AT5G53030, AT2G35040, AT5G23390, AT5G61890, CIPK7, SHI, AT1G64140,
AT1G01540, BST1, TBL45, AT1G02550, LOL1, DGR1, AT3G18930, AT1G15130, AT3G09980, AT3G30411, AT2G43770, DGD1, FRUCT5, AT1G11710, NOXY2, ZIP3, AT3G59710, AT4G36580, AT3G11640, AT1G71180, NAKR2, AT2G37880, GATA2, AT3G29110, AT5G62065,
TRM27, VSR7, EMB2219, ATMAP4K ALPHA1, LSP1, GSTF10, CPK21, AT2G25800, RLP57, AT5G41750, AT1G31310, HRS1, AT3G26950, OTP43, ORC6, AT1G16310, AT3G15300, BUD2, AT1G51430, AT2G35430, AT3G07230, AT2G12160, AT2G44820, AT5G23950, ERF53,
CYP77A9, AT4G35070, AT2G11350, TPS03, MYB120, AT5G01230, WRKY29, AT5G07730, DCI1, AT4G12240, AT1G63810, AT5G29975, AT5G03140, AT1G10640, AT3G07910, XT1, bZIP44, GlcNAc1pUT1, AT1G05070, CCD7, NHD1, AT1G23040, AT5G66675, AT2G38240, ICL,
AT4G14301, AT1G25400, AT1G55590, AT5G25550, SDR3, AT3G17890, AT5G10040, AT1G11220, AT1G12440, AT5G38300, GH9B18, NRPB7, AGP1, ASIL2, AT1G30720, AT4G36180, AT1G59910, AT3G23170, AT2G17350, AT5G32925, ENODL6, AT5G64710, CYP78A7, ZFHD1, ABCG16,
TRX z, AT4G15620, RTFL8, ICK1, AT5G21110, AT4G31830, AT2G22270, AT5G28673, PRA1.F1, AT2G06822, MAP65-5, NUC, HB16, AT5G19700, AT2G36240, AT1G51990, KAT3, AT2G23672, AT5G17165, AT5G14440, AT4G31630, AT3G18560, PIF3, ARAD1, AT1G07128,
AT5G51260, AT5G66860, AT5G10920, AT3G07460, AT4G01040, CHX9, GRX480, AT2G37110, AT5G38990, AT1G03580, PK1, AT4G17453, AtSPO22, AT5G17560, AT3G54130, AT3G09890, AT2G26455, LPPbeta, AT2G43370, AT1G07160, AT5G62623, AT2G39980, VND7, AT5G53800, HSA32,
ERF8, AT1G25550, ABS2, ANK1, WRKY55, AT5G16740, AT5G49560, AT4G30230, AT3G44710, AT1G11930, MIR169i, AT5G01670, ORP1A, HSFA1E, AT1G07280, AT3G25060, AT5G57290, AT4G31615, AT5G45700, NAF1, RID3, AT5G04010, SAG12, AT1G33430, PP2-A15,
HB-1, AT1G51550, AT1G72740, AT1G19970, AT1G56140, AT2G47960, SAG20, PSAL, AT1G30280, ACBP2, OPT6, AT1G52700, AT1G51350, ATL9, AT2G14600, AT3G17460, AtS40-3, AT2G48130, PLA2A, AT1G10140, AT2G44600, AT5G23680, AT5G50780, PERK13, PIP1;5,
LTI78, PR5, ABCF1, B73, EMB2421, TAF15b, AT5G24580, AT4G02720, AT1G21050, AT1G29660, AT2G10608, AT4G21740, AT5G44350, AT1G01970, THY-1, AT2G12060, AT3G48980, AT1G05020, AT5G54870, CDPK6, MPPBETA, AT1G48860, AT4G22490, PANC, AT4G00905,
FPF1, CYP71A19, AT5G15870, DUF2, AT5G64640, AT2G04190, ERL1, NAC070, AT5G05090, AGP31, NAGS1, AT3G61678, AT5G28140, AT1G57810, AT2G04378, FOLT1, RPA32B, AT3G52500, SUC2, CPSF160, AT3G09160, AT3G03610, AT5G23610, RAP2.6, GLDH,
AT1G17310, ARC5, SIP4, PCK1, LBD25, SECE1, AT1G31335, AT3G20460, G-TMT, AT3G45230, AT1G11050, AT3G03920, AT1G76920, AT1G72340, YUC3, AT2G18940, ARL2, TAT3, AT5G55893, HSF4, AT1G79620, AT4G24070, IPT5, MYB111, AT1G49980,
AT3G60180, HB4, XIC, AT3G32036, AT2G47370, ALATS, CLPP3, P5CS1, AT2G20110, AT1G34010, AT4G30390, AT5G25757, AT2G16710, AT1G10350, GLY1, AT4G38940, AT1G27100, AT3G22440, AT1G01320, S6K2, AT3G15280, AT3G45680, AT5G67510, AT5G27980, AT3G43850,
CRF4, AT3G22490, AT1G29790, STY1, AT1G01490, TIM44-1, AT5G19350, AT1G02816, ANTR2, NAC015, AT2G37440, TGA4, GAE6, AT1G47900, AT1G34630, AT3G12970, AT3G11580, AT2G20590, NUDT22, CRK5, RSR4, UGT87A2, SEH, AT4G14740, AT1G02391,
PIRL8, AT1G71865, WRKY70, AT5G46020, ICR1, RFC3, ABF1, AT3G11920, RHS17, eIFiso4G2, PIP2A, AT1G80325, AT1G32530, MGT4, PREP1, SHW1, AT5G48590, AT1G08050, AT4G20920, AT1G42980, AT5G64420, UPM1, MRH6, AT2G06000, AT2G27080,
PWP2, AT1G73950, BRD4, AT5G56840, GS1, PMT5, HAM2, SHA, AT3G42935, AT1G15710, POR C, AT1G11560, AT5G49120, ABCG1, GSL11, AT5G54530, LUT2, CMPG1, AT5G23250, AT5G05910, AT3G18310, UBP13, AT1G63560, AT4G39720, BTS,
AT1G52855, AT5G37445, AT3G62200, MIOX2, AT1G14200, AT1G14780, AT3G50340, MUG3, AT4G11745, NIT4, KLCR1, AT1G58220, SWI3C, AT3G13700, CLL1, AT5G66440, LSH1, AT4G29410, AT1G12500, RBP47A, AT1G73940, UPL5, AT3G55840, RPL12-A, AT5G60840,
AT5G57890, AT4G10170, AT3G02610, BON2, AT3G14431, TMM, AT1G21326, MEE59, HAT3.1, AT2G38330, QRT3, AT5G67540, WRI1, MBF1A, AT1G74860, AT4G12050, AT1G16550, PAB4, AT2G45630, AT5G18350, SHR, AT1G22460, AT5G63930, PRK5, LIL3:1,
AT1G01300, AT4G13120, AT1G54200, UNE17, AT3G12050, CYP77B1, TED3, AT2G42560, AT4G38670, MRL1, HYH, AT1G12064, WAVH2, AT2G28570, AT2G39870, AT2G48030, AT1G18280, CXIP2, AT3G16710, CHX20, GXMT1, AT5G25800, AT4G22290, AT3G43307, TET13,
AT2G42290, AGP6, 4CL8, AT5G04910, RUS1, LRX3, SS3, AT5G02870, CSR1, AT2G36670, AT3G06470, EMB1290, AUG6, AT5G04170, SKIP16, AT3G48800, ABCA4, AT4G07825, AT3G15680, CTF18, DTA2, AT1G14810, AT1G70250, AT3G26775, AT5G07900,
SCR, AT1G62240, SYN1, CLE8, AT3G33081, AT3G14205, REP, AT1G56540, AT1G77280, AT4G13720, AT1G49330, NF-YA10, GH3.1, BCAT3, AT3G52860, MIR161, AT5G27400, AT2G35260, AT4G27350, LEC2, RPL12-C, HB6, AT5G57130, EXPA15, AT5G07315,
AT3G20170, BGAL8, IQD25, AT5G66810, NRT1.1, AT2G25450, AT2G47250, ERF4, AT1G45760, AT2G47440, AT3G16530, OVA5, AT3G01760, AGY1, AT2G22530, GAMT1, AT3G01850, AT3G13965, EXL2, PMAT2, AT5G42420, AT5G03030, TEL2, AT2G36026, AT1G60230,
AT2G02410, IQD13, AT3G02910, AT4G03600, AT4G02170, sks10, AT3G26130, AT1G63570, CUC1, AT2G41870, AT1G62870, AIG1, AT1G17620, AT3G61690, MYB80, RBL14, AT1G01770, AT4G15080, AT5G60460, AT3G58795, AT5G66650, ATG8G, CSN6B, AT1G06840, PAKRP1,
AT5G04310, AT3G18170, AT4G14226, HEN2, GTE7, AT2G30220, AT5G46730, AT3G57830, AT3G21690, PIN1, MEE9, AT1G55000, AT2G22335, LPR1, AT1G75230, BETA-OHASE 1, VEP1, AT1G72010, LCR84, NCED2, AT4G11870, NAC075, AVA-P2, DREB1A, AT4G23050,
AT5G43020, BHLH92, AT4G26830, RDM1, AT3G20730, AT4G09810, AT5G01715, CBF1, AT1G06030, MDAR1, AT1G77620, AT2G44630, AT5G01210, GRXS13, AT1G32360, HB32, AT3G19690, AT3G19680, AT5G04970, AT4G30450, IMK2, AT2G45685, AT1G32890, AT3G51720, AT3G52470,
AT3G60300, AT5G45640, AT4G21770, SAUR36, ARO3, Rap2.6L, AT4G00350, AT1G75900, AT1G11360, AT1G28650, AT1G48280, AT3G50590, NHL1, AT3G26580, AT3G49080, MIR845a, AT3G06780, AT5G19090, APS1, CML23, FLU, CML37, AT4G19970, AT1G21070, MEE62,
AT5G08580, AT2G20030, LCV3, AT2G21237, AT4G19430, ENODL19, AT5G22280, RTFL15, AT1G11380, AXR3, AT3G49210, AT3G04500, TEM1, AT2G35075, AT1G78820, AT1G03230, AT3G15010, AT1G62970, GTE8, AT2G07811, FRS2, EXO70D3, WRKY58, AT2G19180, GR,
TRN1, AT1G04445, AT2G34590, NF-YC1, SDG4, FKD1, AT3G53840, p24delta5, AT1G29730, AT3G01820, AT1G34580, AT5G60050, AT1G63820, AT1G64385, TIC21, AT3G07250, AKR4C11, AT-HF, PIP3, RSZ22, ROXY2, AT2G37950, AT1G33840, AT5G53620, AT5G66420,
AT3G13670, AT1G20480, AT3G26700, AT1G67890, AT3G13780, AT5G12470, AT1G35780, AT1G09176, AT1G19380, AT2G28600, AT5G66560, AT3G49220, AT1G19620, PDX1.2, AT2G47360, IDD12, ERF6, CYP82C3, PAL4, AT2G01008, AT4G01110, HB26, AT1G26100, AT4G33070, AT1G09250,
HSL2, AT1G33290, AT3G54390, AT1G28140, RALFL22, CKA1, CP33, AT3G20820, NHL12, AT5G67455, AT1G49450, AT1G11040, ECT11, AT1G35745, SDH8, KCS3, AT5G06700, AT5G37790, AT1G20670, AT3G20975, AT1G23950, UGT88A1, AT2G23100, SK21, PDAT,
AT1G22610, AT3G25290, AMT1;3, MKK7, MRN1, NIMIN1, HAT9, AT4G00840, AT3G07195, AT1G21770, AT1G71970, scpl40, AT4G31250, XXT3, LOG2, ERCC1, AT1G14345, SPA1, CSLE1, AGL96, AT1G75550, PFA-DSP2, RIE1, AT5G42440, CPK28,
DGR2, AT2G18980, AT4G02940, ACS2, AT1G27990, AT2G02370, AT5G60260, AIL5, CCR1, PTAC3, AT2G28200, AT1G19560, AT1G50603, NF-YC4, LON3, HY5, PTAC9, AT2G34510, BSK10, AT4G15650, AT1G13990, AT5G01380, SEC15B, CHR42, AT5G32470,
AT1G15140, AT3G55020, AT2G19572, AT1G09580, AT4G36925, COBL7, RBP45A, AT1G34405, LBD38, HSF1, FER3, PAD4, AT3G20557, Tic20-II, AT4G28330, MORF6, AT3G63090, AGO10, AT3G49200, HA5, CLPB3, AT1G53640, AT4G01990, AT3G49900, AT3G23450,
HAE, AT2G43260, NIMIN-2, NF-YB11, AT1G22350, CDKC2, DTX35, AT5G32520, WOX12, BON3, AT5G49470, MCM4, AT1G36395, AT4G25410, AT3G53600, AT3G25700, AAE14, AT2G32630, QWRF2, PLT2, COS1, LEA3, AT4G25620, AT3G07215, AZG2,
AT2G40230, AT5G02430, AT5G03380, AT1G18030, RFO1, AT5G44170, AT1G66890, AT5G23870, AT5G59850, AT3G18360, AT1G78310, AT3G61310, BAT5, AT2G43150, AT2G46630, AT5G61550, AT4G35160, BZIP61, AT4G05090, AT1G08315, AT5G63350, DHAR3, UMAMIT7, ABCD1, HAI1,
XRN2, CYP89A9, AT5G35970, MSS1, AT4G32290, BXL3, AT5G23100, AT5G12270, CUE1, AT1G32090, AT1G17160, HCEF1, AT3G14320, AT5G62900, ARF1, HSP23.6-MITO, AT1G04480, AT5G59970, AT3G28950, AT5G10060, CYP81D4, AT2G13990, AT5G57080, AT2G37580, AT1G74240,
AT5G20670, CAX11, AT1G78265, WNK1, AT5G50890, AT2G47680, AT4G29030, AT1G33420, AT3G03160, AT1G73875, AT2G10340, AT2G44130, ZFP5, SNRK2-8, MAKR3, AT4G24100, AT5G23850, AT1G52390, AT3G52730, MYB3R-4, AT4G38120, PKT3, AT1G76510, CYP71B21, TOM22-V,
AT5G67290, AGL23, P5CS2, AT3G03240, ASHR2, AT3G45310, AT5G22160, AT1G09520, AT2G23755, NAC046, AT3G29310, AT4G05556, TCP4, AHL1, AT3G59980, PDCB4, AT3G41762, AT5G65920, AT2G43800, AO, ESP, AT5G47550, AT1G75530, ROP9, MYB86,
ATR1, LBD13, AT5G22150, AT5G23110, AT3G60966, TIP2;2, AT5G03100, AT3G53380, AT4G30072, AT3G15357, CTR1, IMPL2, AT1G12230, AT3G48490, AT1G61930, PHYD, AT5G31804, iqd8, CAX2, HB27, AT3G12710, AT3G26610, AT1G72800, AT5G65520, MBD9,
AT4G31620, AT2G33320, AT3G29768, AMT2, EDA18, AT4G22360, MSH7, AT1G67930, CSP41A, AT4G37380, SLD2, AT4G31180, AT3G52710, AT3G17720, AT4G14270, AT4G39050, AT5G43640, INDH, AT3G61810, BRG2, SOUL-1, AT5G03775, KNAT5, AT1G77790, NRT1.6,
TBL5, BCDH BETA1, AT1G29640, HBT, ATB' ALPHA, LAC10, AT4G35610, AT5G26960, ASG3, AT4G03890, AK-HSDH II, AT5G62720, AT5G12910, AT3G62000, RRP41, MGT5, RH36, AT2G33000, AT5G16860, AT1G49850, CIB1, AT2G44390, AT2G47560, AT1G34530, AT5G44230,
EMB1865, AT4G32220, AT1G21695, PLL5, AT3G47010, GAE3, AT1G33250, TIM, AT3G24860, AT3G24030, CPN20, MGP3, AT5G33175, PFK6, AT5G59732, AT1G29090, AT1G54050, AT4G29110, AT5G40150, AT1G11700, AT4G17680, AT1G56020, KRP2, AT5G44540, AT5G35090,
AT4G10520, AT5G55180, PFA-DSP5, PDIL1-6, AT3G56830, AT1G18830, SK13, AT5G33382, AT5G43190, AT4G26542, AT1G34300, AT4G22066, UMAMIT9, AT3G50420, RPS17, AT5G01542, AT1G02960, NST1, AT5G49440, AT1G13380, AT3G13510, AT5G37383, AT2G33847, AT5G25080, AT5G38830,
AT5G39000, LBD4, RSH2, FLA17, AT2G14692, XIE, SIP2, PP2CG1, AT5G48430, PE11, HB21, AT1G72350, FLA8, TCP9, KCR2, EXO70C1, HMGA, CSDP1, AT2G30550, AT1G57790, AT1G10990, AT5G14720, AT5G06050, AT3G30415, AT5G60070,
CYCB1;3, BAS1, AT5G64090, ARI8, AT3G62950, BXL1, AT1G06330, AT3G20978, PARC6, AT3G11591, AT3G17950, AT4G29310, AT3G02740, PIPK10, AT5G65440, AT4G36010, TINY2, AT1G63980, AT5G43420, AT5G49840, EXLA2, BBX28, AGP7, BGAL10, TT8,
AT2G39300, AT5G26160, AT3G27880, RCF3, AT2G20100, WOX14, AT1G35430, E2F3, PSAD-1, RH39, DEG7, AT2G31210, MAN1, ATPD, AT5G45180, AT5G35760, AT3G08870, AT1G75710, SBT5.4, WRKY53, CYP94D2, ARPC3, ACA10, PAB3, PUM20,
FBS4, AT4G01505, AT2G42240, PUM21, AT5G48730, AT5G25070, PMSR3, AT1G77370, STI, AT1G31100, AT2G38100, AT1G48750, AT3G27770, AT5G09540, NAC066, ABCG32, KEA1, GPT, AT5G22180, PRA1.G2, AT4G27530, AT5G04235, AT2G38480, AT3G53950, AT5G23575,
AT5G41130, UBC20, AT3G15910, AT5G07590, DIN11, PSAH-1, PHT4;3, DYW1, WRKY68, AAP8, AT2G20920, PSAH2, AT3G13882, AT4G24610, AT1G70750, AT5G19580, AT2G19060, AT1G25370, AT4G04340, LACS6, AE7, CYP71B7, AT1G61920, BSL3, AT3G03550,
AT2G39670, NTRB, AT4G37445, AT1G73885, AT1G68360, AT1G79630, ARC6, PSAT, EMB2752, AT3G55060, CW9, AT5G11940, AT3G45540, AT1G17345, PHOS32, ACR8, AT3G42860, SEF, AT1G12630, TUF, GLP10, AT3G13430, AT1G12250, PSD1, SUVH2,
AT1G64180, AT5G19840, AT5G65305, PG1, CLC2, AT4G36660, AT3G55690, AT5G06360, AT1G72460, AT1G53370, PFA-DSP3, AT4G07696, AT4G15890, ADS2, BAG5, PAO3, RBOH F, PnsB1, AT1G51405, PIN6, AT2G20950, ROD1, G3Pp4, AT1G64065, BBX26,
AT3G10130, AT1G12570, AT1G20030, EPC1, AT4G34265, NSP5, AT1G05790, AT5G19340, AT1G10320, AT1G22882, DCL1, AT5G40460, MYBL2, AT4G30690, AT4G16040, AT2G40020, AT3G10530, UGT74F1, AT1G77310, AT3G18145, Y14, ADC1, AT3G49320, AT4G22390, AT1G65710,
CLE5, AT5G42560, AT5G65480, SDN2, AT1G21140, AT4G06700, AT2G04100, AT4G37432, PHT1;7, cpHsc70-1, RBE, TBL41, cPT1, VAR3, COR15A, AT5G16930, CCC1, AT1G03050, AT2G41905, ICK5, AT1G73560, PAB7, AT1G74470, PHR1, AT2G17033,
RBP45B, TAF11b, BZR1, VDAC4, DRM2, AT5G01870, AT1G53645, AT1G11210, SK32, GRP2, CYP735A2, ABCB3, PAA1, CXE17, HAI2, AT1G64500, DAA1, AT1G02370, AGP11, AT5G49435, AT5G51920, AT4G15260, MC3, AOX1A, PDS1,
AT1G16510, AT2G18370, AT1G65030, GATL6, TAF4B, AT5G55680, AT2G27130, AT3G53040, IGMT1, AT2G27310, LGO, AT1G02210, AT1G67340, AT3G13980, AT5G02140, EXP3, UMAMIT2, LPA3, NHX6, AT2G01480, DFO, CYTC-2, AT3G61870, AT5G07740, AT3G14240,
AT1G80850, AT2G37980, MAP70-1, TBL32, RABB1a, AT3G29330, AT2G03010, LZF1, AT4G01000, BGAL16, AT5G37710, G18F, AT4G29000, AGC1.7, AT5G43620, AT5G40660, SESA5, AT4G13010, CRF3, AT1G34750, XW6, AT3G59068, DAR4, WDR5a, AT5G04800,
AT4G24204, AT1G51160, LHT1, TET2, PRS3, OHP, PIFI, MYB112, pPLAIIIbeta, AT3G49490, AT4G06550, HAM3, OFP12, AT3G60490, AT5G54540, AT4G26670, AZG1, mtACP3, OLEO4, AT3G23750, FBH2, GAMMA-TIP, GAI, AT4G11300, AT4G10845,
AT5G16420, WRI4, BEL1, AT3G12350, PGP1, AT1G73320, AT3G47910, AT1G78410, HOG1, AT2G18480, BBX12, AAE5, AT2G42660, HDA6, AT3G07120, AT4G35985, CYP83B1, AT3G14075, AT1G09500, AT4G18450, PG2, AT5G01780, AHL19, AT3G43430, AT3G18950,
RAD23C, MED22B, LBD11, AT4G02160, AT1G68440, ORP1C, AT4G00300, AT3G56030, AT3G19320, NAC049, AT1G72530, YCF37, AT3G51560, EMB2795, ATERDJ2A, IQD18, PIP2;4, MYB9, AT5G16235, DCL3, AT3G33058, AT3G21380, GTF2H2, RHL2, ABCG21,
AT5G20740, AT3G47070, AGO3, AT1G04300, AT1G27930, AT5G03930, AT5G64430, AT5G19540, RPSAb, NF-YB5, GALS3, AT4G33110, NDPK2, AT3G09580, AT3G47890, AT4G37130, AT2G25605, LTL1, AT5G51440, AT4G02370, DHS1, AT2G01080, PLDP2, AT3G51110, AT5G10625,
AT5G14450, AT3G59052, ftsh10, AT4G10030, ZF3, AT3G10760, AT3G11690, NAT12, AT1G27200, AT1G60200, AT2G04680, AT5G11700, CHX16, PERK14, AT1G32190, PSBP-2, AT4G04392, PHT1;4, AT3G22970, AT1G22810, SLP2, AT1G56210, AT5G09890, AT2G44735, G6PD4,
AT2G33180, CCB3, AT1G32570, AT3G11450, AT3G61670, AT1G30820, EMB3126, AT1G11850, AT1G04778, AT5G12930, AT5G10650, AT2G46730, AT4G20250, AT1G49900, OPS, AT1G49870, RKP, HDG11, AT5G05550, AT4G10925, AT3G55700, AT2G24060, CCA1, RBK1, MYB77,
AT3G20395, AT4G32510, AT1G20925, NAP7, AT4G08960, AT1G36940, AT5G66240, 2-Cys Prx B, AT1G27710, CRF7, AT5G61180, AT5G16340, AT1G74780, AT5G59170, AT2G13960, AT3G15470, AT3G19520, SUVH3, AT2G43540, RPT2a, AT3G29776, VIK, AT5G14790, NCED3, AT4G16610,
PARVUS, AT5G28287, AT3G60910, AT4G09360, AT5G15400, ALIS1, AT2G25250, AT3G60730, AT4G38250, AT5G52030, UNE1, AT5G03660, MBD11, LTP, CPK9, CHX25, AT2G11005, AT1G23037, HEB1, AT1G76880, AT1G19320, AT4G14970, AT4G16267, RABA6b, mSFC1,
AT1G79210, AT1G03220, SUE4, AT5G54630, ICK6, AT4G20040, PUR2, MSI2, XTH12, AT4G24860, AT4G01730, AT2G45040, ERF38, AT1G04770, AT2G12170, AT1G48095, NIA2, SGB1, AT5G09560, AT5G04710, PPa6, RLP23, AT1G48100, AT5G47030, AT1G37010,
AT2G05810, AT1G74840, AT5G62280, AT3G49400, AT3G56200, FER1, AT3G61800, AT5G58680, AT5G15050, AT1G19960, AT3G20390, AOC4, RIN1, AT5G44574, AT4G08580, AT1G78720, AT3G59890, BG3, CBF2, STY2, ERF104, ABI5, AR401, AT3G07540, AT4G17915,
AT3G19360, TPX1, AT1G18680, CDSP32, AT5G08540, AGP10, AT2G24615, VIP4, IRT2, AT5G17540, ACD2, AT2G20350, EXL5, AT2G15580, AT5G49280, CPNIFS, CYP89A2, NRT2.4, PME5, RING, COPT1, ABCA8, GTE2, AT4G22830, AT5G04700,
AT5G65900, RLT2, AT1G56130, AT2G37660, AT3G46370, AT2G39630, RING1, AT5G57770, ATRBP45C, AT1G71710, ADF5, LRX2, AT3G14510, AT1G30795, AT5G17760, OFP1, AT3G19100, AT2G32170, AT5G20060, RUG1, AT5G19050, HAL3A, AT2G37990, SD2-5, AT2G24020,
DL1D, AT3G47670, ATMRK1, AT5G57410, ADNT1, AT1G78830, AT1G27090, AT1G21680, AT1G02890, AT5G24710, AT4G33800, AT3G62260, MOS6, AT1G80000, AT2G40640, AT2G20470, AT5G05330, POLD4, LSH7, SKS2, AT1G53785, EXPA8, AT5G42120, AT4G35240, AT1G31840,
CPK13, SWEET14, AT2G37140, AT4G02425, RECA1, HGPT, AT4G24840, TH8, YUC6, AT3G61490, AT5G13250, EXO70B2, AT2G42450, LARP6a, AT5G58900, PLP6, PPR336, AT1G51580, AT5G02090, WAT1, AT3G57100, GAUT3, AT1G72210, BLH2, AT3G23460,
AT5G28300, AT4G16380, MTA, ATS1, AT2G27430, AT3G52610, AT5G27370, AT1G64142, CYP98A3, PSI-P, AT5G09240, RIC10, AT2G47870, AT3G51440, AT3G48620, AT5G42500, AT3G04050, SHV2, PCN, AT1G54215, AT1G14590, NRT2.5, TRM10, TCH3, AT1G72900,
CHR24, LBD22, LBD18, AT1G01250, ABCB20, AT1G30935, GIK, GRF6, AT3G62310, AT3G10350, AT4G16150, CLT3, TET15, AT3G07350, NAM, AT4G22720, VCR, AT4G01150, AT3G49990, BON1, PLP8, AT2G39640, AT3G51190, AT5G27900, AT1G05291,
AT3G60680, RPT4A, AT5G02890, DIN10, AT3G28720, AT1G05150, AT3G31420, ICS2, AT5MAT, AT3G09180, LRP1, LOH1, AT2G37310, AT3G14740, AT3G08740, FUM1, AT4G34290, ASPG1, AT1G34570, AT3G43652, ATS2, AT1G30760, NP3, CIPK4, AT3G52870,
AT5G49215, AT1G10770, PDLP1, AT1G03540, AT3G60320, A/N-InvF, PDX1.1, AT3G05570, AT4G18460, AT1G27210, UGE2, NBP35, AT5G09390, SPX4, AT2G29770, AT1G80170, GH9B13, UBA2A, AT2G14760, AT1G07400, AT5G05250, PDC2, AT2G48075, AT2G04790, HB33,
AT3G01630, AT2G47844, AT5G56050, AT1G23205, AT1G50920, AT3G22230, AT3G25870, AT3G06750, AT4G13630, AT1G27530, AT1G55890, AT2G01920, AT4G34215, AT1G48200, ATL4, AT5G27970, HIT3, AT1G15250, AT1G32860, GATL2, AT5G04420, AT2G41231, HMA5, AT5G14280, emb2731,
AT1G75890, AT3G19440, AT1G74330, AT4G40050, SWEET13, AT4G03420, AT5G55507, AT4G11655, MGT6, AT4G04393, MES15, AT4G31080, AT5G21940, APC8, AT3G17090, AT2G23690, AT3G04600, AT4G00030, AT5G51150, AT3G43110, AT3G48180, AT5G20860, XIF, HSD3, AT4G29570,
AAE3, CYP81G1, AT3G42721, SWEETIE, AT3G01516, AT3G15110, MDHAR, AT5G02640, ABCG25, GRF1, Hop2, FRI, AT3G60690, PSB27, AT3G33103, AT5G45210, AT5G21970, AT4G38090, AT5G13100, SHY2, AT5G51590, CAM3, AT4G25730, COL4, AT5G44570,
AT5G02570, AT2G36320, AT5G02970, AT1G14060, cPT4, AT3G46280, ADSS, SPY, CAK4, AT4G34910, AT2G24600, AT1G49580, AT1G19170, SIM, AT3G21330, AT2G02590, AT3G01430, AT4G32020, NF-YC13, NRAMP3, AT4G29600, AT1G04000, AT1G25530, AT1G77855, AT3G49560,
AT2G32220, AT5G51900, AT2G34140, DCP5, AT2G24340, AT2G28490, SHS1, AT5G51380, PRMT10, SIB1, PRP4, AT5G67430, AT1G12330, AT1G27060, AT3G13228, AT1G12380, SUC5, ABCG26, AT2G36360, AT1G31990, PLSP1, AT2G36040, TIC55-II, AT4G25320, TCP8,
AT5G55100, AT2G43235, VFB1, AT1G11070, ACD11, FH8, AT5G38370, AT3G12390, EMB1873, AT3G53960, ZIP11, AT1G16500, MEE26, AT2G20760, AT5G57480, FAB1, AT3G20640, AT5G59000, sks5, AT3G15780, AT2G35900, AT5G23930, PYL7, AT2G46160, EMB3114,
OVA9, AT1G11655, AT4G35910, AT2G21380, AT1G13390, AT3G45740, AT5G02590, CXIP1, CPK16, MTM2, AT2G16050, AT4G29580, MUM2, LAC1, AT2G21235, AT5G44940, EDA11, AT1G53630, AT3G04590, AT1G08800, AT5G06110, HAG1, AT5G04690, AT2G28390, MED6,
AT4G15810, AT1G54120, PTR1, AT3G09030, LBD10, BBX14, BEL10, MKK5, AT1G29760, CHLM, CAT9, UTR1, TBL27, scpl48, AT3G03890, GALS2, XTH8, AT2G43140, PHT3;2, BLH4, AT5G26775, AT4G19452, ADK1, AT1G19240, AT3G43660,
AT5G42250, AT3G17100, CBL3, AT4G16670, OTS2, PRA1.B3, OPCL1, OFP13, AT3G61389, ICME-LIKE1, AT2G37730, ATPMEPCRB, AT3G10820, AT4G26555, PID, TIP2, AT5G62865, 4CL3, AT2G39520, PBB2, AT1G24310, PHOT1, AT4G25070, AT5G04680, AT2G35920,
AT1G12800, AT1G15400, AT5G55010, AT5G06220, scpl18, MYB70, AT5G40800, AT1G19490, AT3G62710, AT1G64530, AT5G04880, AT5G38680, AT3G18230, HCD1, MORF1, OCT3, AT3G17130, AT3G04550, AT5G36210, AT4G21700, FRA1, AT4G37520, AT1G57860, PI4K GAMMA 1, CHR11,
PYD1, PUM13, emb2734, TT5, STIPL1, ATHB13, AT5G22620, AT5G46950, AT5G57790, AT4G37250, DIC3, HDR, AT1G32740, AT4G33970, MYB25, ROXY1, AT1G71950, AT5G38610, AT1G67460, HB20, AT5G01300, AT1G15230, WRKY7, AT3G43520, NHL2,
HSFB4, ERS2, AT1G66190, AT5G22340, AT1G66430, AT1G72600, MRPL11, SCO3, AT5G24690, CYP91A2, AT4G26550, AT1G75140, AGO1, AT1G65230, AT3G47410, AT3G21755, AT2G37530, AT4G15980, AT3G08630, AT1G61890, HKL1, UGT78D2, AT1G44125, AT5G24318, PMSR4,
AT5G10770, SPDS1, CMPG2, AT4G03460, TAAC, MKK4, AT1G42430, PFD5, AT1G69900, AT4G21065, TSPO, AT1G15840, PRF3, AT5G07950, AT1G02700, AT3G07565, DHNAT2, AT3G27884, PSAE-2, AT5G19170, ACC1, MSH4, AT2G17030, AT3G18235, AT4G09587,
MOD1, PP2-B11, TOM40, AT3G61260, RLK4, CDC27a, AT1G02160, AT5G04000, AT4G02340, AT2G22460, TPPB, AT1G76200, MBD8, AT2G40130, AT1G75770, AT1G31410, AT2G36200, RPL4, AT1G63830, GH9A1, AT1G80580, AT1G70400, EMB1135, AT3G25790, AT5G05190,
AT1G28395, SRO2, AT2G44370, AT5G07650, AT1G44920, AT3G06665, AT5G51110, AT5G28237, AT5G24790, GA2OX2, AT4G38040, EXPA12, CKX3, PAC, AT2G23390, AT3G18190, BSK1, TRO, SUC1, DELTA-TIP, AT2G13440, AT2G34810, AT4G08091, AT5G11990, AT1G63850,
EXPA5, F2KP, AT5G39785, PERK5, AT5G01215, AT5G58160, EXPA1, ELF4-L1, AT5G04960, AT1G60590, AT4G25390, AT5G21020, PSKR2, AT5G57070, AT1G01310, AT5G62820, AT5G61412, AT3G08530, AT1G42500, AT1G02060, WRKY3, AT1G21540, AT3G09320, AT5G14920, CAO,
AT4G24110, ABCB2, AT4G24231, AT1G66820, KCS2, PHT1;6, SULTR1;2, AT1G68110, AT5G07230, UCC2, AT3G43690, AT2G38510, AT1G15825, Hop1, DCF, AT4G34320, ICU2, ABI4, MIF1, SLD1, AT5G49530, AT1G02965, SAP7, AT1G77550, AT4G38760,
AT1G80130, AT3G02790, NAGK, AT3G55580, CYP81D5, AT2G30620, AT5G53750, AT1G05380, SPL8, MGL, AT1G06340, SLD5, AT5G52950, AT5G35736, PGSIP6, AT5G26830, AT3G30750, AT3G31440, AT5G16200, MIR396b, LEJ2, HTH, GATA1, TPR4, CDPK9,
AUG7, UNE10, ADT6, AT5G65400, DOF4.7, XYP1, AT4G29700, AT5G22070, AT5G07360, COL3, AT4G19400, AT3G51270, AT2G23790, AT4G13000, AT3G19400, PHS1, AT3G14067, AT1G79070, AT5G19930, AT1G35560, AT4G10730, AT4G18650, WRKY57, AT2G31460, AT3G25805,
AT4G20390, PP2-B14, ABCI21, ATCHR12, AT5G65040, AT1G22540, MSL6, AT2G21230, AT3G51450, AT3G02065, SFC, AT5G60800, ABCA2, NPR1, AT1G33860, AT4G07520, AT1G66900, AT3G60380, QKY, AT1G34020, AT4G16070, AT3G36659, YLS8, AT5G24820, AT5G20120,
AT5G64180, CRY1, CPK5, ABCG8, AT5G51560, AT4G07496, AT2G12408, AT5G63080, EPF2, EXL3, AT4G35750, AT5G59690, OFP7, PBRP, TIM50, AT4G01328, TTL2, EXPA9, HAI3, AT2G47020, PSBW, AT3G49350, DAU2, AT1G70570, EID1,
AT2G04090, PAP23, AAT, AT3G26920, AT3G56880, AT5G50360, AT1G22885, KDR, AT3G43270, AT3G58630, HBP5, UBP25, IQD24, SDR4, NANA, PHR2, AT2G14860, AT2G02680, AT5G07400, AT5G47090, AT5G08300, AT4G02120, DEG15, SDP6, AT2G42080,
AAP7, AT1G71910, AT3G44190, AT1G19650, AT-IE, C4H, AT5G51795, IQD12, AT5G18200, AT5G52660, AT5G43590, AT3G25430, AT3G49645, PnsL2, SOM, AT1G79260, AT1G54590, AT3G13226, AT3G54510, AT5G52540, RAD23A, VGDH2, AT5G08400, AT5G11770, AT2G37670,
FHY1, AT1G19110, GAE5, GH9B6, AT5G02450, AT2G45315, NRPA2, AT3G54250, CID12, AT1G48870, AT5G62080, AT4G20820, AT1G02660, AT1G04330, PUB9, GMII, FLA1, AT5G55040, AT3G48960, FRB1, AT5G64320, TPR14, ACX2, GSL1, PUB26,
MAPKKK15, AT2G37000, RALFL25, ESE2, AT5G04760, TTL4, AT3G13760, AT3G02100, AT4G21820, AT1G76250, AT2G21290, RAP2.9, AT3G21040, AT3G61340, GRP7, LAC2, AT2G44578, ADS1, AT5G10340, PXY, AFH1, AT3G55420, TPR12, AT1G71140, FRO3
